intracellular copper ion homeostasis (GO:0006878)
Rattus norvegicus, miEAA, GO Annotations indirect mature

microRNAs (1):
rno-miR-195-5p
